Disease: cerebellar hyplasia/atrophy, epilepsy, and global developmental delay
Species: Homo sapiens
Database: Alliance of Genome Resources disease annotations
Description: A syndrome with a cerebellar malformation as a major feature characterized by cerebellar hypoplasia, bilateral retinal pigmentary changes, intellectual disability that can range from mild to moderate and pronounced language development delay. It presents with early developmental delay, central and peripheral non-progressive visual impairment or asymptomatic retinal changes, hypotonia, non-progressive ataxia and nystagmus.
Identifier: DOID:0070339
Synonyms: ISOLATED CEREBELLAR HYPOPLASIA/AGENESIS; OXR1-RELATED CONDITION
Parent terms: is a cerebellar hypoplasia; is a syndrome
Evidence codes: IAGP association of genotype and phenotype; IEA electronic annotation

Associated genes (3):
- OXR1 (oxidation resistance 1): implicated, IAGP | implicated via orthology, IEA based on mtd (Dme)
- NCOA7 (nuclear receptor coactivator 7): implicated via orthology, IEA based on mtd (Dme)
- TLDC2 (TBC/LysM-associated domain containing 2): implicated via orthology, IEA based on mtd (Dme)
